# PRPF38B

Organism: Homo sapiens
Source: Harmonizome dataset Pathway Commons Protein-Protein Interactions
Set type: interacting protein
Association: protein-protein associations from low-throughput or high-throughput protein-protein interaction data
Measurement: association by data aggregation

pre-mRNA processing factor 38B.  (NCBI Entrez Gene Database, 55119)

Genes (701):
NPM1, LRRC15, PCNA, SFPQ, ATP1A1, NCOA7, S100A9, ALYREF, H1-10, POLR2A, SNRNP70, PWP1, HSPA4L, EFTUD2, PAICS, FLNA, TXN, HSPA5, HNRNPK, EXOSC9, CLIC1, DDX1, MYO1B, DHX8, RPLP1,
BAG4, SRP14, SLC25A6, RFC2, WDR45B, PHB2, RPL21, DHX30, ATG7, RPL4, SUPT16H, SF3B4, PRPF39, DLD, RTRAF, CTPS1, IGHG2, SMARCC1, RPL19, NIPSNAP2, MTHFD1L, TGM1, CALR, CRKL, G3BP2,
RASSF1, RPL34, RPS16, SAMHD1, TEX10, RPS3, YWHAZ, MAP1S, ILF2, KRT78, HSPA8, RPS23, RPS19, HPRT1, RPS2, DDX20, SET, RCC2, HSP90AB1, KRT80, NXF1, KRR1, RPL27, SPTBN1, KRT14,
TRIM28, RPL10, SRSF7, CCT3, KRT3, DAP3, RBM4B, HSPA6, C18orf32, KRT17, CALML5, PCMT1, SEC61A1, HNRNPA1, SAFB, PPP1CC, NUP210, RPL36, MTPN, MOV10, EIF5A2, PYGL, FASN, GTF3C3, TSR2,
DUT, YBX1, KRT1, SEC23B, NOC3L, CTSD, ATP5MG, SMARCB1, FYCO1, CDC5L, KRT31, LGALS3BP, EEF1A2, CBR3, KRT5, RPS11, ANK2, ANXA2, RPL14, SERPINB2, KPNA2, GSTP1, TRIM41, GARS1, STK3,
PKM, PSMA6, TRIM45, TECR, HADHB, EZR, AAK1, EWSR1, TUBA1C, WDR11, SEC24C, NEK9, RBM39, BUB3, PPIA, RAB1A, EIF5A, SMARCC2, MAT2A, PURA, IRGQ, TGM3, SNRPG, NAP1L1, RBMX,
U2SURP, SMC1A, PGAM2, SYNCRIP, MYL6, KRT82, ATP5F1C, PDCD6, GMDS, MYCBP2, RBM15B, TOP1, DDB1, TRAP1, GAPDH, HNRNPR, RBBP4, PRKAR2A, CCT6A, RPS5, FAU, DGAT2L7P, RPL10L, IMPDH2, ANXA7,
SSB, NEK1, SERPINB4, KRT9, RPL7A, ATG4B, SNRPD1, RPS10, GYS1, PPA1, KYAT3, DHX36, KLHL12, KRT71, RPL5, EEF1B2, GUCY2F, RRP1, PDIA6, RPL23A, RPLP0, DDX21, KRT75, CCT8, PHB1,
ACTA2, ERH, TBC1D2B, RPL31, KHDRBS1, UBA5, HSP90AA2P, RPL30, NUP214, KRT77, FLG2, PABPC4, PSMC3, LTV1, GSN, DDX24, SLC25A3, HSPA1B, RUVBL1, DNAJC10, ACOX1, IRS4, NUDT21, NUDT1, CIRBP,
RNPS1, IGF2BP3, RPS9, DSC2, RPL38, SEC23A, RPL8, H4C6, ALDH2, VDAC2, ACTBL2, SSR4, NME1, TF, AMPD1, FOXK2, ACADM, PABPN1, FTO, RANBP6, RPL23, LUC7L2, CCT4, ENO2, IGKV1-5,
PLOD3, GART, DENND3, AIFM1, TUBA3C, SNRNP200, SERPINB3, PRPF19, HNRNPU, BCL2L2-PABPN1, DHX9, AHSA1, RPL13, KRT27, MAP1B, DDX5, POFUT2, DARS1, RO60, HSPA4, DPF2, CCT7, TIAL1, PFN2, PSMB1,
TUFM, AHCY, KRT6C, TMED10, KEAP1, FAM91A1, STRAP, PCBD1, RBM22, MRPS22, HNRNPH3, CSNK2A1, YAE1, PLS3, H2BC21, DAZAP1, TAF15, ALDOC, RTCB, PFN1, FOXK1, DSG1, NAP1L4, SFN, EEF1G,
PSMB5, ANXA1, COXFA4, SQSTM1, RAB11FIP5, GRB2, IQGAP2, KHSRP, IGF2BP1, GABARAP, SNRPA, U2AF1, PCBP1, RUVBL2, CSNK2A2, SNRNP27, PSPC1, MAP7D1, PSMB2, PKP1, PEBP1, HNRNPL, NOP2, ACAT1, HNRNPA2B1,
DCD, F7, PLEC, KRT6A, LIN7A, ANKFY1, EXOSC2, RPS25, MAP1LC3A, RPS7, RAB33B, EEF1A1, KRT24, ATG3, HNRNPCL1, PRPF6, ZCCHC8, PDXK, PACS1, NUCLEOLIN, PHGDH, CHTOP, RBM28, RPS4X, F8,
PEF1, ALDH9A1, PABPC1, BRIX1, STBD1, KRT6B, SRSF9, MCM3, KRT13, HNRNPD, TIMM50, DOK1, NUP88, RPL18A, RBMXL2, ALDH1B1, ZNF638, RPS13, YTHDC2, BEND5, SDHB, RDX, HNRNPH2, CLINT1, RBBP6,
WBP2, KRT2, WDR5, OAT, RBM34, GABARAPL2, CYP2C8, MPP2, TPR, YWHAG, CTSA, PPP3CB, MRPS14, STIP1, SEC24A, GTF2I, PRDX6, LYAR, TTBK2, RAB39A, HSP90AB2P, RPS18, RPS24, LARP1, EPDR1,
CAD, CCT5, RPS6, NIF3L1, SEC24B, PRDX3, TMC1, PPP2R1A, RPL18, AAMP, LGMN, DNAJA1, MCM5, TUBB4B, SERPINB13, TRA2A, PRKCI, ALDH3A2, H2AC4, AHNAK, DDX17, HADHA, RAB15, NCBP1, SRRM2,
RPS15A, S100A11, RPN1, TUT4, YBX3, SRSF10, C1QBP, USP33, UBA52, CUL3, JUP, SDHA, SRP9, EXOSC3, YLPM1, THOC6, FUS, NSMAF, SNRPF, PRMT1, CIZ1, SF3A1, RPL12, CTNNB1, ILF3,
STK4, LDHA, GABARAPL1, RPL24, LANCL1, CLTCL1, GPI, PRRC2C, PUF60, TNRC6B, NEDD4, QPCT, SNRPB, SNRPD2, DHX15, HNRNPH1, ENO1, TFG, TUBB1, RFC1, LRRC47, KRT4, RBM3, MDH2, S100A16,
HNRNPUL2, HSPA9, CAPZB, ATP5F1B, AGL, ATG4A, ACTB, RAB7A, ATP5F1A, RPS14, HSPD1, RPL15, CCT2, ARF1, HSPH1, MCCC2, HSPE1, AGO2, CSTB, SRRT, LGALS7B, STRBP, GM2A, ZNF326, DYNC1H1,
GFAP, PDCD6IP, RPL35A, RPL13A, DSP, DNAJC7, ELAVL1, PPP2R2B, PIP, TCP1, RASSF5, MSH6, MYH9, KRT76, FNIP1, RBM12B, DOCK7, PRDX1, VTN, FLCN, SNRPD3, HNRNPA0, EIF2AK2, RBM15, H2BC13,
HNRNPUL1, SERBP1, EPPK1, SSBP1, MRPS11, MIF, RPL22, HNRNPM, S100A8, CANX, IPO5, G3BP1, U2AF2, NBR1, MATR3, UNC80, CKAP4, TSLIG3A, PLRG1, HSPA7, ATP5PO, UBC, SLC25A13, BCKDHA, IFIT5,
DOK7, RPTN, RPS8, XRN2, CSTA, RPL6, AGO1, RPL10A, CAT, SNRPE, RAE1, PGK1, SNRPC, ECH1, KARS1, ZFR, EPRS1, RPLP2, CFL1, NOM1, PDIA3, SRSF4, IGHM, HNRNPA3, HSD17B10,
RPS20, DYNC1LI1, VIM, PTBP1, PRMT5, CDK4, RFC4, KRT33B, HYOU1, SMARCA4, MAP1A, P4HB, LETM2, FLNB, PAIP2, RANBP2, CLTC, IQSEC1, ATP6V1G2, NFKB1, TUBB, SRSF3, YWHAE, TUBA4A, SAFB2,
HNRNPC, SRSF1, CKB, NACA, NIPSNAP1, NONO, MARS1, HSPA1L, RCN2, MPG, HACD3, DDOST, NCOA5, PPP2CA, CYP4Z2P, POLR2E, IQCB1, DSG4, XRCC6, SPTAN1, UBE2L3, COPB1, SF3B3, KRT35, RCBTB1,
EEF2, LSM2, YWHAB, APOBEC3B, CDSN, PRDX2, DNAJB1, ARG1, RPL7, WDR77, EBNA1BP2, ACTN1, CARM1, TIA1, TUBB2A, KRT16, AZGP1, ATG16L1, CPSF6, VSIG8, WDR62, GTPBP4, TARDBP, HNRNPDL, GYG1,
RSL1D1, RPL3, HSPB1, SLC25A5, TMEM160, XRCC5, TAGLN2, RPS17, POF1B, SRSF5, FLNC, HSP90B1, RPL11, ALB, TENM3, DDX3X, MTHFD1, H1-2, HNRNPF, KBTBD6, GRWD1, SERPINH1, SRSF11, HNF4A, PRPH,
MYBBP1A, MAP4, GMPS, MTAP, PRDX4, PLOD1, SRPX, RPL28, SRSF2, DLST, HSP90AA1, GPC6, KRT10, HSD17B4, ANXA4, TRIM21, LMNA, RBM14, FTSJ3, PCBP2, DLAT, KRT85, HNRNPAB, AGO3, EIF4A1,
PRKDC

Link: http://www.ncbi.nlm.nih.gov/gene/55119
